Regulator (lncRNA or gene): NR4A1 (nuclear receptor subfamily 4 group A member 1)
Species: Homo sapiens
Database: LncTarD

Positively regulated targets (1):
- WFDC21P (WAP four-disulfide core domain 21, pseudogene): Hepatocellular carcinoma, transcriptional regulation, cancer progression(-);cell proliferation(-);tumor growth(-);cell metastasis(-); PMID 31959898
